Gene set: SIRT4
Species: Homo sapiens
Database: Harmonizome dataset Pathway Commons Protein-Protein Interactions
Description: sirtuin 4. This gene encodes a member of the sirtuin family of proteins, homologs to the yeast Sir2 protein. Members of the sirtuin family are characterized by a sirtuin core domain and grouped into four classes. The functions of human sirtuins have not yet been determined; however, yeast sirtuin proteins are known to regulate epigenetic gene silencing and suppress recombination of rDNA. Studies suggest that the human sirtuins may function as intracellular regulatory proteins with mono-ADP-ribosyltransferase activity. The protein encoded by this gene is included in class IV of the sirtuin family. [provided by RefSeq, Jul 2008] (NCBI Entrez Gene Database, 23409)
Link: http://www.ncbi.nlm.nih.gov/gene/23409
Set type: interacting protein
Association: protein-protein associations from low-throughput or high-throughput protein-protein interaction data
Measurement: association by data aggregation

Genes (13):
RB1, NCOA2, SIRT3, NRF1, SLC25A5, FOXO3, AR, SKP2, TP73, UBC, PML, IDE, SLC25A6
